GO term: fructose transmembrane transport
Species: Drosophila melanogaster
Database: Gene Ontology annotations
Description: The directed movement of fructose into, out of or within a cell, or between cells, by means of some agent such as a transporter or pore. Fructose exists in a open chain form or as a ring compound. D-fructose is the sweetest of the sugars and is found free in a large number of fruits and honey.
Identifier: GO:0015755
Parent terms: is a hexose transmembrane transport
Aspect: biological process
Evidence codes: ISS sequence or structural similarity

Genes annotated directly (1):
- nebu (nebulosa): involved in, ISS
